Organism: Homo sapiens
Source: Harmonizome dataset DISEASES Text-mining Gene-Disease Association Evidence Scores
Set type: disease
Association: gene-disease associations from automated text-mining of biomedical literature
Measurement: association by text-mining

Genes (2364):
DMD, PMP22, MPZ, DAG1, GJB1, LAMA2, DYSF, MUSK, MAG, UTRN, EMD, PNPLA6, AKR1B1, SGCA, CAPN3, PABPN1, FKTN, LMNA, FKRP, AQP4, INS, NGF, MFN2, SGCG, SGCD,
CAV3, GDAP1, MTMR2, ELP1, ACHE, TTN, GNE, DNM2, CACNA1A, CST7, SMN2, CD4, POMT1, POMGNT1, EGR2, KCNA1, MSTN, TTR, SMN1, KIF21A, POLG, CHRNA1, WFS1, DUX4L6, MYOD1,
GK, RAPSN, SGCB, BCHE, CHRNE, COL6A2, OTOF, SPTLC1, DUX4L8, COL6A3, POMT2, MBP, DOK7, ALB, PIK3C2A, NEFL, GAN, NTRK1, MYOT, CAMP, PRX, MTM1, RYR1, OPA1, ANO5,
FIG4, COL6A1, DNAH8, DMPK, TAC1, OPA3, FRMD7, SH3TC2, NPTX2, SSPN, HSPB8, LITAF, PLEC, SBF2, MYOG, PMP2, SLC12A6, MB, SCN9A, TDP1, CTDP1, FRG1, SACS, TWNK, SELENON,
HSPB1, TRPV1, NTF3, TRPV4, DPYSL5, MGAT4C, NDRG1, GARS1, SETX, TRIM32, SCN8A, CALCA, CD79A, PHOX2A, FGD4, SOD2, SCN3A, CHRND, MOG, NEFH, ITGA7, PJVK, NEFM, CHRNB1, TRPA1,
NEB, CHRNA4, MYOF, SOX10, TNF, MYF5, IGF1, POMC, GSN, LAMB2, ACE, BDNF, NPS, MBNL1, NGFR, MYH7, LRP4, MFN1, BCS1L, MYH6, OMG, ATXN3, GAA, IFNB1, NOTCH1,
AIF1, HBA2, CASQ1, TGFB1, PDE5A, CNBP, TRIM72, DTNB, KCNA4, COLQ, B3GAT1, TKT, DUX4L9, VAC14, APTX, MBD1, CAT, CNTF, PAX7, YARS1, HBA1, MYH2, MARCHF7, BSCL2, TRPM8,
PKLR, LMNB1, SNTA1, GDNF, GLB1, FRG2, CKM, GAP43, NF2, GAD2, WNK1, SULT2B1, TYMP, INF2, SCN11A, CASP3, CHAT, NMT1, NR0B1, CACNA1S, CHN1, FOXP3, CRLF1, KIF1B, AMPH,
SLC25A4, PKM, DYNC1H1, CASQ2, SUN1, PLEKHG4, GPX1, SPTLC2, SYNE1, ATF3, CAST, NTF4, TPM1, APPL1, IGHMBP2, EIF6, AMPD1, ANK1, ACKR1, SGCE, TMEM126A, MTRFR, CAVIN1, BANF1, ELP3,
MYL1, CRP, PDLIM3, GPX4, C19orf12, HLA-DRB1, GPX5, BLOC1S6, NUMB, EDA, FXN, MYOC, NDUFA1, GJC2, LEMD3, ACTG1, SCN10A, CACNB4, MGAM, GALC, SLMAP, GFAP, IL6, MMD, MATR3,
SCN4A, TNFRSF1B, SURF1, POLG2, CD82, FOS, TRPC1, DRP2, IFNA1, PARP1, NFASC, PDYN, VCL, CA3, SNTB1, CELF1, TCAP, ELAVL3, NAIP, AKT1, KEL, PLP1, SPAST, DNAJB6, DST,
CRYAB, GSAP, TRPV2, GCG, LDB3, MYF6, TUBA1A, TTPA, PRTN3, CAPN2, GFPT1, ATP2A1, ALPP, FLNC, TMPO, LARGE1, MGAT5, MPO, GJC3, DARS2, ALPG, ALPL, CTLA4, MMP9, DPM3,
CBL, KIF5A, NRG1, PIKFYVE, NINJ1, BAG3, IL1B, RAB7A, FRG2B, GPR143, PITX1, IFT122, ATL1, CISD2, CALM3, ROBO3, CALM2, PPY, COX10, VCP, FMR1, OPTN, HRAS, CS, CALM1,
DBH, ZFYVE26, ARSA, OMD, SPTB, MT-ATP8, B2M, SPG11, SPG7, AP5Z1, HLA-C, GJB3, CDAN1, PRPS1, SOX1, FN1, SLC1A3, NPY, FGF2, AVP, INSR, RAB4A, OPN4, VEGFA, IGLJ3,
SST, ERBB2, ANKRD2, SBF1, VANGL2, AHNAK, HLA-A, CRPPA, CTSA, REEP1, BNIPL, HSPA4, PFKM, CAV1, CSF3, AGRN, LMLN, FST, TST, AIRE, CMYA5, CKMT2, CD68, CKB, ENO2,
CCL2, CBLIF, CCT4, LARGE2, LY86, CLCN1, FKBP4, DIAPH3, HSPG2, SHC2, TNNT1, BAX, PRKN, CHKA, ANO10, CACNA1H, GSR, CKMT1B, SYNM, HMBS, LMNB2, TGM5, ACP3, KIF1A, TFAM,
NCAM1, TFG, ACTB, AR, TXNL1, MBNL3, NF1, GJB2, NOS3, TSPO, HINT1, SNTB2, MLLT1, BGN, ACTN2, ACTA1, CYP2D6, CKMT1A, EIF2B4, SORD, FBXO32, HMGA2, SEPTIN9, RXYLT1, DPAGT1,
ZFP64, PRR20C, PRR20E, SIRT1, TUBBP5, TUBBP1, OPRM1, SIL1, HADHA, KCNA2, CADM1, IL2, DCN, CASK, DECR1, GOT2, HNRNPA1, AAAS, GOT1, SP6, EGFLAM, ICAM1, MYBPC1, WDFY2, JUN,
F8, TNFSF13B, FHL1, HLA-B, HYCC1, PRR20A, CYP2D7, BTD, DDHD1, DCTN1, CCR2, CD5, LCK, B3GALNT2, CCT5, LTBP4, CNR1, TIMM8A, REN, XK, BDKRB1, SQLE, XG, RETREG1, ATP1A4,
EDN1, AP1S1, KCNAB1, GJA1, TNNT2, NES, PVALB, IL4, GLO1, AGER, MYEF2, GLDN, SRY, POU4F1, DUXA, STAP2, PORCN, MRI1, CNTNAP1, MC1R, GMPPB, PYGL, SERPINC1, MYOZ1, MTMR6,
DLG1, PLEK, PLS1, SYT1, CHKB, ARHGEF10, DPM1, NMNAT1, BIN1, LAMP2, PAX3, AARS1, SYP, TEKT3, CARD16, PHYH, ELAVL4, SYT14, PYGB, ELAVL2, THAP1, F2, MMP2, TVP23C, PGK1,
GAPDH, FSCN1, NDRG3, GCH1, MTR, AFP, CACNB2, CYBB, MEF2C, LPIN1, TF, SALL4, DACH1, CALB1, APOC2, PRF1, KNG1, PPIF, LEP, EGFR, PAMR1, NDUFA5, MYH8, TPM2, PSMD9,
GAL, PTGS2, IKBKG, MTHFR, CACNA1B, AKAP12, PPP4C, PYGM, LRP5, AGL, TAF11, HOXA1, KLK3, PTPN22, TRPC3, IL10, TVP23B, GRIN2B, PIDD1, PTH, DCAF8, APOE, SPTSSA, CNP, KCNQ2,
GDAP1L1, S100B, TH, MFF, HSPB6, FMN1, SRBD1, DNM1L, CBS, TCIRG1, FA2H, ATXN2, ATL3, ABCB1, WASHC5, DLL1, CADM4, MNX1, MIR133B, MLX, VANGL1, DDHD2, GPHN, CCR5, TP53,
MIOX, PLA2G6, IL2RA, FKBP1A, CD19, RRM2B, BSN, TRH, GLA, DCTN4, CD276, MYH3, ALG1, CD86, CLDN5, CD59, MTMR3, SPG21, CD55, PNMA2, HOXB1, NCS1, CD34, FLNA, GNB1,
PARVB, PPT1, CRIPT, VPS29, NELFCD, CXCL13, BBOX1, STIM1, DHTKD1, PGAM2, NDRG4, DNAJB1, LMO7, TPM3, EBF2, PRR32, MAP2, VIP, CDK5, CELF2, CTSB, LBR, SKAP2, MGP, GABBR1,
AFG3L2, PRRT2, CR1, SGCZ, ADRA1D, F5, TUBB2A, MMACHC, MAPT, LAD1, MAP4, SPP1, GRIN2A, VWF, PMM2, DES, QDPR, REL, RHBDL1, CD80, NR3C1, P2RX7, APOA1, CTSS, PER1,
NPC1, TOP1, POMK, F3, FTL, MBTPS1, CNTN2, MAPK8, LAX1, TNFRSF1A, PNOC, ATCAY, CCK, CD40, ANKRD1, DRD2, ENO3, HSP90AA1, CXCR3, CP, PANK2, HLA-DQA1, RBFOX3, CCN2, MYL3,
HPX, HSPB3, IL1RAPL1, EIF2B5, MGME1, CFAP47, CDRT15, PNPLA7, ATP11A, HSD17B4, PAX6, MGAT2, CHRNG, LYZ, TACR1, DDX20, MORN4, CYP2B6, OTC, PPARG, IGHV3-9, NCAM2, PARL, CXCL10, GNB4,
FTH1, TRIM2, EIF2B3, IGFN1, NEURL2, AHNAK2, SIX5, UBA1, HDAC6, SPATA18, KTN1, DNAJC11, BPGM, LTA, JMJD6, NDUFB11, P2RX2, LY96, B3GNT1, MTPAP, G6PD, MYOM2, PODXL2, SIMC1, TRIM43,
GARIN3, HMGCLL1, COL6A6, ATP7A, GJB6, CTSC, PLN, MYO1H, C3, HSBP1, TNNT3, MBNL2, OAT, ACYP2, PNKD, KLHL2, CD1E, VPS13A, DGUOK, OPRL1, PRL, HTR1A, LGI1, TMEM43, DPM2,
ACADVL, SOX14, CFAP126, MRPL47, ATP1A1, CEPT1, ATP2A2, APCS, ARTN, AMELY, MYH1, HLA-DQA2, SLN, DPT, MLC1, SUCLA2, NMNAT3, DENR, CHPF, GPR87, NPPA, CXCL12, CSF2, PROS1, ASH1L,
NIPA1, CD44, CFL2, ATIC, DARS1, TRIM17, ACRV1, RAG1, THY1, HLA-DPB1, TLR4, MPV17, CELSR3, DNTT, CMAHP, ATXN7, LGALS7, UCN, ACO2, IGLV7-43, SNORA29, H3-7, CHPT1, CST3, HNRNPC,
RPS6KA4, CLVS1, ITPR3, CAMK2G, AMELX, LCORL, ERBIN, H3-3B, H3-3A, PGAM1, NOS1, ACTC1, THBD, KCNS1, SLC18A3, HK1, ZFX, HTT, CCNDBP1, SLC19A3, NOL3, TNNI3, TNC, ST14, SMUG1,
PGRMC1, TNFRSF11B, COL6A5, CANX, MTOR, GRM5, HMOX1, HEXA, RNASE2, SLC19A2, DPYSL2, PPARGC1A, NOL8, WDPCP, ERC2, TOR1AIP1, USPL1, DMWD, HSPD1, EDC4, CFD, ZFYVE27, TNPO3, FOLH1, APOA2,
LDHAL6A, YAF2, TBC1D5, KCNB2, IFNA2, NRBP1, FEM1C, IGLV1-40, MEF2A, VCAM1, SP9, ITPR1, MFRP, CSRP3, APOB, VIPR1, B3GALNT1, MED25, BNIP3, SDC3, ALAD, MYOCD, ATP12A, ATP4A, KLHDC10,
MTRF1, ATPAF2, MTRF1L, HOMER2, PROM1, ZFY, MYOM1, MMD2, SPTBN2, ACTL7B, FASLG, CCL3, CXCR5, CARTPT, NRTN, FUS, AUH, TYRO3, ABCA1, NKD2, CX3CR1, HNRNPDL, TGFBI, GZMH, HDAC4,
CD40LG, GLRB, MAEA, HDAC9, TUBB2B, RER1, NID1, RET, ADRB2, SLC12A9, SERAC1, LARS1, CX3CL1, SMG1, HAGH, GSTT4, GSTT1, MLN, SRRM2, HTN3, SCGB3A1, HTRA1, NHLRC1, NAP1L1, COX8A,
MME, CFAP100, COL19A1, ACYP1, SELENOK, HMGB2, ALG14, GPX3, ATM, BCL2L1, UCP1, DHH, CLCN7, DPP4, ATP5F1E, HVCN1, HNRNPLL, LYST, NEK6, POLK, ADAM12, SRSF3, WDR36, TMED2, GSTA4,
GGT1, ANO2, PHGDH, HLA-E, LDHAL6B, UPF1, PGR, SRC, GSTM2, ATXN1, AVL9, CPT2, GSTA1, SHH, IDS, MMP3, SRF, FBXW10B, HCRT, PLAT, TRPV3, ERCC1, ADGRG1, ALLC, PNPLA1,
FZD6, CD58, SDHA, TJP1, KCNJ10, LOX, NUDT9, SLC25A19, SRSF2, LAMP1, MLIP, ATP1A2, CCT2, SELENOS, PRICKLE2, PTCH1, TSEN54, IARS1, HTR3A, ATG5, MPIG6B, RARS2, CCR1, MAP1B, VRK1,
BECN1, CYCS, KCNC4, RIPOR2, NOS2, DYNC1I1, RAB6B, GSTA3, ASPSCR1, TSG101, OBSCN, GSTA2, ZKSCAN7, CCL21, PTGDS, DNAH14, DNAH12, LEPR, RING1, IL17A, GSTP1, SULT1A2, SZRD1, TRPM4, PEX16,
RCVRN, ADCYAP1, FGF1, NLE1, CTU2, INA, PDHA1, PRELID1, COIL, COL22A1, KCNA6, EDNRA, SNRNP27, RICTOR, EPOR, CENPE, TES, RNF10, IGLV1-44, SLC38A8, MAN1C1, NT5E, SLC25A14, SPART, SELE,
OSTM1, MAPK14, PDPN, LDHA, B4GALNT2, PLA2G1B, PEX1, SLC8A1, EIF2B1, EID2B, JPH1, MBD3L2, SNX9, KBTBD13, CYP21A2, SLC52A3, COMT, VIM, EMP3, PGM5, ERCC2, SCN2A, REXO2, PLD5, DOCK3,
GBP4, IFT81, MDH2, MAMSTR, PANX1, LAMA4, THEM4, RYR2, LAMA1, ITGA6, MAPK9, L1CAM, BOK, STAU2, ESR1, FBXO40, SMG8, DLAT, GRHL1, HPGDS, GPNMB, NTS, CYP2C8, TNNC2, MTTP,
F9, ARL1, BMP2K, SPTSSB, PRMT3, TUBB, SLC17A8, CHST10, GLUL, TPH1, SYNE2, FLNB, PSAP, IMMT, MBTPS2, PTPRN2, AGPAT2, TNFRSF21, RPIA, SYT2, CALD1, AKAP1, FBXW2, HLA-DQB1, HLA-DRB5,
ARVCF, HMOX2, FBXO17, STAT3, NFATC1, SDK2, NAXE, MYH13, KCNJ5, AIFM1, AATF, PSMB4, ACTL7A, FOXL2, KCNV2, LONP1, ECEL1, ECI1, KCNH6, ARHGEF1, SEMA7A, DDT, GCNT2, GREM2, CHD7,
CSGALNACT1, PDLIM1, CNGB3, TYRP1, EBP, CNGA3, UPB1, GNAT2, CCDC28B, FUT2, SDCBP, OCA2, TTC21B, AMTN, TRAK2, BMP2, NAB1, NYX, ANKH, YME1L1, AMER1, HPS6, SSNA1, CACNA1F, MAOA,
CABP4, NR2E3, SEMA3A, EFNB1, ZC3H13, SOST, PRICKLE1, KNL1, TRAPPC10, NBPF1, SEMA6A, HPS5, FGF13, DUSP22, SDCCAG8, SPRED1, GGN, HOXB2, SATB2, WIPF2, FOXQ1, PDE6C, FOXF2, PAK2, UBE2A,
GPR148, BET1, RAB2A, EPHX1, MRAP, PAF1, ERC1, FOXC2, MTMR14, NKD1, TYR, BEX1, SCAND2P, BUB1B, UBE2K, WNT11, RHOT1, SLC6A2, TP63, TBCE, RHOA, CSPG5, MRPL49, UNC93B1, ALMS1,
ADO, MIA3, HES4, DSE, LSR, MAPDA, CA2, ELOB, MKS1, TMCC1, CYREN, SLC7A14, AOC2, IGLV2-14, FGF17, OR2B2, PGLS, EZR, PCLO, CCDC50, GSX1, MCAT, MCM8, CTNNAL1, HPS3,
ZNF592, SRGN, CHRM1, FBLIM1, GHR, CPN1, PLEKHG5, RDX, SLC25A40, TSFM, ADH4, MED12, PODN, NR2F1, LRPPRC, CYB5B, ETF1, NDUFV2, CLEC3A, CLEC2B, CRYZ, PRLH, CDH19, FEV, BBS1,
RNF34, DNM1, FGF14, MSN, SLIRP, IGFBP3, TK2, ALG13, ANKRD6, RAB2B, PRKY, ABCA4, CDH8, WDHD1, MAFF, BOLA3, STYK1, EFNB2, FUT3, EVC2, FRAT2, TSHZ3, BASP1, STXBP1, AMBN,
DGKG, SLC10A3, GCAT, SLC33A1, NDUFV1, SAG, NDC1, IDH2, MBD5, TBP, COL9A1, KLF10, OR10K2, NPC2, CELSR1, NAB2, METTL13, LIAS, FIS1, ATP6V0A2, MYDGF, NMS, COPS2, AHI1, PEX26,
TCHH, PRKX, DYNLT1, HLA-DRB4, MECOM, NBAS, SCRIB, HOXB4, GPC3, URI1, POLB, PLXND1, KCNJ13, AXL, ST18, SPRR1B, ALDH2, HPN, NLK, SYCN, MCOLN1, DAAM2, DNAJC19, TMEM245, INSC,
SERPINB4, SRI, PRSS21, ADH1B, RPE65, FRAT1, ITGB3, CLEC10A, CLIP1, EIF2B2, SARS1, CTSV, NR2F6, GZMK, DGKQ, RTKN, SLC25A16, KLF15, TMEM70, CASP2, BEX2, HCN3, OSCAR, ZIC2, CROT,
ERLIN2, NDUFB8, SOD3, EVC, SIX3, ARHGDIA, SRD5A3, HNF4A, NAA10, TTBK2, PPP1R14A, SLC9A7, CHM, IK, PDE9A, CA8, FZD3, SPTLC3, SNX2, FYB1, TNIP1, HLCS, PCSK7, MLNR, GLRX5,
NDUFB9, SCN2B, MYO5A, GPR15, CYP1A2, HARS1, CELSR2, NRG2, ASPN, EPRS1, PDHX, NDP, DGKA, ARPC5L, RANGRF, IGKV1D-42, NDRG2, ST3GAL5, UROS, GFER, VPS13C, IDH1, NDUFS7, SNN, UNK,
CACNA1D, GYPC, LRSAM1, HRH1, GPAA1, RYR3, PTPN5, PDE11A, EIF4G2, ARPC5, OR10K1, COL11A1, RPS13, STAT2, LAMA3, DNMT1, CLDN11, SERPING1, PXDN, IARS2, LETM1, KCNA10, HADHB, EREG, MRPL58,
FZD4, LST1, TRIM21, SOX21, PNMT, RRM1, UBE2S, KCNQ3, ENAM, PDCD2, XPC, RTN2, ORAI1, AP4S1, RFX2, HACL1, CHAD, SAP30BP, MECR, GCSH, VPS37A, STMN2, NRCAM, DRD3, PIGA,
SYNCRIP, MARK3, XKR4, PDE10A, TOR1A, PREPL, ETFB, NFKBIL1, CISD1, XRN1, RBM10, CD69, BSG, SIK1, KIF20B, AP4B1, MOBP, CYP2U1, KMT2A, CYGB, DRD5, TBX20, MAP6D1, MCRIP2, ZBTB32,
DDOST, PLXNA1, HSPA5, TSHR, SERPINA9, MBD4, RAB3GAP1, XPNPEP1, PTH1R, ERAS, EPHA5, PTN, DAAM1, GUCY2D, PTPRD, NTRK2, BCO1, LALBA, CD2BP2, EIF2AK3, SOX9, EHF, COPA, CD3D, GNRH1,
HCN1, ACOT13, EXTL3, PTPN12, IL17B, CDR2, ASS1, SDHC, A1BG, SLC18A2, NFIL3, RAB24, IFNG, ATXN10, PTPN3, AP4M1, LSM4, WNT5B, REST, KRT6B, ODF1, HGS, DVL3, ERVW-1, NT5C1A,
NBEAL1, RAC3, TAOK3, CCDC27, PRKCG, RAC1, RBP3, RHOF, BMP4, CRX, CNTNAP2, ENOX1, RAET1E, POU4F2, SP8, SLC12A3, FOXC1, MAGI2, SDHD, HNRNPL, POLI, TSKU, KRIT1, PCDH11Y, NOVA2,
FICD, HS3ST3B1, MAP3K7, SETD1A, CD27, SPAG7, FGFR3, KCNJ3, MCCC1, RPL9, SCNN1G, GPANK1, EPHA6, CLEC11A, COX6A1, SLC6A14, PSENEN, PRSS16, APBB1, ZMYND10, HCN4, WNT5A, BEST1, FBXL20, HCN2,
DVL2, RAB35, RFXANK, BTC, TRAC, WNT3, SLITRK1, MS4A2, PRKCZ, HTRA3, CXCL14, ZNF77, PCDH11X, TRDN, KCNC3, CAND2, SNED1, CXCL1, RELB, SNX1, H1-0, SCIN, HM13, UBR4, FOXD3,
PPCS, PTPN11, C5AR1, TNIK, EP300, SLC9A6, BEAN1, AFF2, NCAPG, CFAP410, ITM2A, PNMA1, IMPG1, SLC8A3, COX20, TG, IGLV2-8, PITX2, PENK, RBPJ, SNRNP70, CRAT, VPREB1, PIK3CG, FGF8,
RORA, CXCR4, TSR2, DIAPH1, DLD, PKP4, C12orf57, IRS2, SUMF1, NUMA1, SLC4A7, NRAS, TMX1, MAGEA3, GADD45G, LUM, SRL, CRYM, STAM, TMEM26, LDHB, SRPK1, RNF25, C1QBP, COMP,
FGF9, MYL6B, SNX25, ANK2, CHST1, HNRNPA2B1, IMPACT, PEX19, GOLIM4, CNKSR2, ACTR2, ZNF629, ZNF569, ZNF763, ZNF501, CIC, IGHV3-30, WWP1, LAMC2, WDR20, CUL1, TRIM11, ILK, GABRB1, KAZN,
NDUFS3, EXO1, SMURF1, PTPRR, DUX4L4, CD38, ZNF44, DCTN3, FXYD1, INTS11, ZC3H14, PPP1R12A, IL7R, LSS, UBL4A, EEA1, PTK7, PSMA1, ZSCAN4, LEO1, ZFYVE1, DNAH9, KRAS, HEXB, SDF4,
CA1, NRG4, BCL6B, SDC2, SCYL1, CDIP1, YTHDC1, KCNA5, HLA-DQB3, GLDC, GNAL, PIAS4, FGF19, ANTXR1, NR1I2, DVL1, SAMD4A, CSNK1G2, CR2, GCK, CNR2, DNAJB2, GATM, GRIN3B, FOXK1,
NTN1, TNFRSF13C, CABIN1, C6, ATP1A3, OGDH, VSX1, KRTAP11-1, LAT, SMARCD2, GRP, CHI3L1, SON, TSR1, ATP7B, OR5AC2, COL17A1, YIPF7, GRIN3A, HTR2C, IRS1, PANX2, S1PR2, PGA3, PGA4,
ARHGEF7, BRDT, RND1, GBA2, AK1, UNC13A, CTBP2, ICAM3, KLK11, CLEC4C, CRABP2, SYT3, ARIH2, MGAT1, IFITM2, POU4F3, SYTL2, DCC, IL4R, SCN1A, TAFAZZIN, ALDOA, WAC, LAMA5, SECISBP2,
SLC25A31, LIG3, SEPTIN12, PRIMA1, PCYT2, KCNAB2, NDUFB6, LDHC, SSBP3, PRMT1, CRYAA, ACO1, DNAH5, FEZ1, KLRB1, GBE1, SRCIN1, SPTA1, CLMN, FGFR2, SCO1, CHRNB2, ZNF91, MINK1, SLC16A2,
CPOX, TMTC1, OBSL1, CAVIN4, AEN, MICU1, MYO7A, NDUFS4, CA4, SDHB, GHRL, NTN4, ALG11, MGAT5B, TXNRD3, TFRC, MAP3K6, ANO1, DDX47, CAPN10, TTC12, PTPRC, GANC, SOX3, VPS11,
AADAT, EFNA5, MYH4, SELENOT, PHB1, KCNK2, YY1, WEE1, PCOLCE, NOTO, ITGB1, RD3, GRIN1, KYAT1, CTNND2, MRPS7, CTTN, GBP5, SHC4, TNS1, PALLD, ZFR, CENPC, ZDHHC23, CD6,
VAV2, C4A, TNFRSF4, ADA, MIR185, CNTFR, VPS33A, BDP1, HYLS1, DHODH, PDP1, CYSLTR1, ANGPT1, SRPRA, MYO9A, CYS1, PLAU, CD52, GABRG2, CEACAM6, GRM1, GNAT3, CLCN2, DEFA3, GALR1,
MTMR1, GALR2, PIK3R4, LCAT, RAB3A, HSPA9, PRB3, VGF, SLC12A8, ZNF521, NOTCH3, GJB5, RIPK4, RMND1, MAGEC1, CCNA1, ARSB, DYNLRB1, UNC5A, GOLPH3, SCN1B, FXYD5, KLHL17, CAV2, RPS6KA1,
COCH, SLC36A2, GAS1, NOTCH4, PRKCSH, CHRFAM7A, BCL2L2, NAGA, PIP5KL1, ANG, NCOA1, ATP2B2, AGT, GP1BA, ENPEP, PTBP1, LIMK2, PIP5K1C, LIG1, CCL27, SF3B2, IL1RN, POU3F1, PTPRN, CACNA1G,
ISYNA1, SLC2A1, SCAI, UBE4B, PPP1R1B, PIP5K1A, MMEL1, DPY30, FABP9, TAF1, PRPH2, TRPC4AP, BAZ1B, CD1B, NEDD4, EMP1, CHST3, TXNIP, PDCD1, PSEN1, COQ2, CINP, CSN3, CRYBB2, TPGS2,
PITPNM1, RGS2, PHKA2, PLD1, DPYSL4, GALK2, SLC36A3, DPP6, LRP2, PTER, PAK1, MNT, LIF, SLC12A5, PKD2L1, ZNF185, ATP6V0A1, TPR, CD79B, ARL2, TRAF3, TUBB1, P2RX4, CPA5, MYL11,
PRCD, CRNN, HMGCL, SARM1, ACP2, SERPINA7, ENDOG, FARS2, SLC25A18, TNS2, UBTF, OFD1, SLC23A2, CREBBP, MMAA, AREG, KLK8, RACK1, KCNJ2, SPSB1, TRPC4, CDR1, ATP13A2, FNDC3A, CLINT1,
KHDRBS1, MYLIP, CTNND1, PANK1, SLC6A6, IGLV1-50, AMD1, INPP4B, DDB1, ITGB2, BCAN, SMTNL1, SLC3A1, P2RY1, NPHS2, COL2A1, CPT1C, ZNF436, ADGRG6, D2HGDH, CORT, LIG4, IDUA, HAND2, USP6,
PKD1P6, FOXP2, MAP2K4, CCL7, ATAD3A, CAMK2N1, GSTT2, PIP5K1B, UBE3B, DAND5, SRMS, ID1, HTR2A, GNB3, EPS8, KCNJ1, TOX, NRN1, GSTT2B, SLC23A1, NCF1C, CSF1R, GRK1, NGDN, MAPK1,
COQ8A, CCL5, FADS2, CYP7A1, RDH5, RDH11, CACNA2D1, EN2, BTG4, ICMT, ERBB4, TOP2B, BLVRB, COX4I1, IL18, SEPTIN10, FCF1, YWHAQ, FOSB, PCNA, PROKR2, BBS10, PKD1L2, PMM1, EIF2AK1,
PEPD, SCP2, OGG1, MYH14, NCF1, GEN1, DDC, IGFBP2, GRM2, TRA2B, RPLP0, AQP2, CLMP, ANO7L1, HOXD10, FANCB, NOG, SLC5A8, PRSS12, MMUT, SLC12A7, F12, KCNQ1, DPYD, OLR1,
HP, RUNX3, SSTR4, NGB, DTNA, HEXD, AS3MT, PXN, NCSTN, ART3, LCMT2, HPR, SCG5, CD99, CLDN15, MTRR, IVL, IL11, SLC25A17, CCKBR, TPRG1L, TPP1, DDR2, EYA1, PEX3,
PDHB, ACAN, ALDOC, SUGP1, F10, GPR50, MEF2D, MON1A, ERCC4, PTOV1, EPHX2, SLC35A2, SLC36A1, NFIX, SLC12A2, MYL2, PACSIN2, DBT, KCNJ12, SLC67A1, FKBP1C, CD177, BCKDHB, ZNHIT2, TMSB4X,
NRIP1, SGSH, MYCL, AXIN1, PKD1, RNF135, GPR35, GAMT, SH3GL1, PTS, PDE6B, GABRB3, AGO2, PSMB1, ADRA2B, HCAR1, NLRP3, POU2F3, OLIG1, YIPF1, DYNLT3, VPS35, TARDBP, FKBP14, ADRA2A,
AKR1A1, TACR2, VBP1, NTSR1, UGCG, TARP, MIR146A, CFL1, DMRT2, PSMC6, TRIP6, TCF3, EGOT, HESX1, BID, OXA1L, GBA1, HEY2, NDUFS2, RHOBTB2, MN1, IL16, GJA5, NUP153, HRC,
FBXL15, USH2A, ADORA2A, SORBS2, SOX8, TCN2, P2RX1, MMP8, UBQLN2, TFEC, PASK, GJD2, SUMO2, CTSL, MRC1, GCM2, OR10A4, SERPINE1, FES, LTF, NPPB, GAB2, SEPTIN3, RPS14, PTPMT1,
ABCC3, NSF, SLURP1, PROK2, CD48, RUNX1T1, ASPH, PPARA, MYPN, KMT5B, TRPC6, PLOD3, ROM1, ADAM28, TPI1, PEMT, CLN3, PC, ERCC5, GYS1, PRODH, ITGAL, ITGB1BP2, AKR7A3, PML,
FARP1, BCLAF1, COQ9, MIR31, NDFIP1, STAB2, SREBF1, MSRB1, ALDH18A1, SEPSECS, SLC25A5, MGLL, TRIM71, DRD4, RPGR, SLCO1B3, CSPG4, CIITA, SLC3A2, CDK11A, IL12B, CHIT1, CKAP5, TLN2, EEF1A1P6,
PER3, ALAS1, BTK, NUMBL, IL5, EIF2S1, ADD2, LY6D, ETV3, GINS2, TOP3A, WNT3A, F8A1, LIX1, F8A2, TRPM7, OR10T2, TRO, RAC2, BAG6, PARK7, SERPIND1, NOD2, MVK, STX1A,
WNT7A, TMOD1, PLIN2, IPO13, CAPN9, MTX1, RHOB, ANXA5, PLS3, SOX2, ALDOB, IGLV9-49, BIN3, HFM1

Gene set: neuropathy
A nervous system disease that is located in the nervous system. (Experimental Factor Ontology, EFO_0004149)
